# HARS

Organism: Homo sapiens
Source: miEAA, miRTarBase mature

microRNAs (24):
- hsa-miR-587
- hsa-miR-4287
- hsa-miR-6832-3p
- hsa-miR-6867-3p
- hsa-miR-892c-3p
- hsa-miR-452-5p
- hsa-miR-130b-3p
- hsa-miR-4676-3p
- hsa-miR-629-3p
- hsa-miR-211-5p
- hsa-miR-16-5p
- hsa-miR-149-5p
- hsa-miR-342-3p
- hsa-miR-93-5p
- hsa-miR-183-5p
- hsa-miR-19b-3p
- hsa-let-7b-5p
- hsa-miR-3162-3p
- hsa-miR-4469
- hsa-miR-4693-5p
- hsa-miR-7113-3p
- hsa-miR-4713-5p
- hsa-miR-4685-3p
- hsa-miR-204-5p
